Field CA3, stratum pyramidale
Mus musculus (genes given as human orthologs), Harmonizome dataset Allen Brain Atlas Adult Mouse Brain Tissue Gene Expression Profiles

Set type: tissue
Association: gene-tissue associations by differential expression of gene across tissues
Measurement: gene expression by in situ hybridization

High expression (569):
TOMM34, STIM2, CCBE1, NSMCE3, OGFRL1, CHST11, AK4, BOK, RAB3IP, LRRN2, LATS2, RAPGEF2, NRP1, ARHGEF26, CTTN, CLSTN2, CAMK1D, RNF182, TIMM29, NR4A3, NPY2R, TM9SF2, ACSL4, KPNA3, MYCL,
FYN, ORAI2, SOCS2, FLAD1, ZNF706, ADORA1, CHST2, TIPE3, LPL, PCDH20, IFNGR2, SERBP1, DOCK4, BORCS5, LNX1, EHD3, PTPRG, ATP6V1D, ZFC3H1, FKBP8, CDC26, SLC4A7, KLK8, NECTIN3, KIFBP,
ABCE1, CERS1, PKP2, KCNQ2, FAAH, DLAT, PRKAG2, ARHGAP39, SLC9A2, NT5DC3, ARHGEF25, RCHY1, MCU, SLC36A2, SHISA6, CDH9, NEU1, MYO5B, TNRC6C, PORCN, TGFB2, TMEM9B, SLC2A6, AK5, WSB2,
ACTR3, VPS26C, COQ8A, SIPA1L3, MRPL11, FGFR1OP2, SLC26A4, RPL22, RPL31, SNX2, ANXA7, DNAJA4, FOXN2, ELK1, IL1R1, SLC35F3, ARF3, KIF1C, RMC1, NPTX1, PAQR9, AOPEP, HABP2, SMOC2, EFNA3,
MAS1, CSTF2T, FOXK1, POLR2G, ARF1, HNRNPAB, LY6E, SRSF6, CDK14, TMED9, ITGA7, TELO2, HDAC1, CPEB1, ZDHHC23, ARPC5, GABRB3, SPNS2, SEMA3E, RERG, ISLR2, NAA35, PPIB, FBXW4, MMD2,
DHX33, C2CD5, ANXA11, ZER1, ST6GALNAC6, SMAD3, EPHA4, AFDN, PEBP1, UBE2G2, FOXG1, GALNT17, GNPTAB, AHCYL2, GOLGA2, AGO1, TRPS1, FBXO11, RNFT2, NARS2, ABHD12, COMMD1, IP6K1, DARS1, ITGBL1,
CNKSR2, MBLAC2, ALDOA, CLOCK, UNC5C, GABRA2, RAB5IF, MAPK8IP2, KCTD4, CAMKK1, EIF4A1, PPFIA2, SF3B3, TUBGCP2, GSPT1, TMEM106B, IPO11, IYD, PABPC1, ALAS1, KIAA1191, SH3BP5, ENSA, ADAM15, TENT4A,
ST6GALNAC2, SNTA1, TXNL4B, LGI1, AQP11, ATP13A3, PRRC1, PTP4A2, MFAP3, SORT1, PDLIM5, SPINK8, MINDY3, TSC2, KSR1, MCUR1, TMEM8B, TRHDE, PARP1, SPIN1, TAB2, COL4A2, MRPL30, SLC9A4, NFKBIZ,
NVL, RLF, CHRD, ZAP70, QRICH1, SIRAL2, PLXNA1, AP2A2, CPNE4, CBL, ENO1, GRIK4, CRISPLD1, CDC42SE2, ABI1, SUSD6, SLC44A5, RBM22, DERL1, MRPL53, SH3GL1, GRIA1, WBP11, AKAP13, NUMBL,
PHYH, NGF, FER, VPS35, CYB5R4, PMM1, SLC75A1, FLRT3, MCTS1, SKIC2, NEK1, CHCHD5, ECHDC2, CNIH2, PFKL, KCNJ6, FAM220A, TNPO2, DR1, RPS6KB1, CRLF1, HTR3A, NUP188, PCGF6, PIK3R2,
TOR1A, DPH1, MAPK1, ZNF277, RNF128, CACNG8, GPATCH8, RECQL4, MAPK7, SGIP1, NELL2, GABRA5, ARL15, THYN1, RETREG2, SEPTIN9, ACVR1, KBTBD2, ZNF189, EPHA7, HMCES, MGAT4A, ARL1, BRAF, COMMD3,
PCLO, GMPPA, LRRC8D, NETO1, NEUROD6, MEGF9, EXOC4, MIMS2, GNAO1, TDRD5, SLC39A6, RMND5B, MMD, TADA1, CPOX, ISCA1, ADRA1D, ARID1B, GSE1, NDUFAF4, TNFRSF25, DPP8, KLHL26, GRIN2A, U2AF2,
KCTD6, TENT4B, HAGH, LAPTM5, RPS6KL1, CD8A, KCTD12, USP12, KLHL2, CNTN1, FRZB, DCC, LMAN2L, QTRT1, PFN1, CALHM5, ADNP2, AHDC1, EIF4G1, DHRS7B, ERN2, AP3B2, RNF10, DGKE, NOCT,
SEC13, CSNK2B, UNC5A, NFIB, CD109, BCL9, SETD3, ZEB2, CPT1C, LCLAT1, DENND2B, DDHD2, CTDNEP1, ELFN2, ANKRD46, MED29, MTMR12, CCND2, PTPRA, KDM5B, ZXDC, PSMA1, MICU1, OCIAD2, LRFN2,
CLIP1, SNF8, PRSS35, IQGAP2, FAM13C, AGTPBP1, GPC1, PDCD4, TSPAN3, NSD3, COX7A2, RAB7A, MRTFA, KBTBD7, FGF13, MPV17, SLC50A1, SRPK1, NT5M, CAMTA2, POPDC1, PEAK1, VAMP2, SEC23A, TPST1,
FGF5, CLVS2, COG4, CRMP1, CSNK1A1, SDCBP, ARSB, FBXW11, SYN2, AP3S1, VWA3B, UQCR11, PPM1E, COX20, MTX1, GALNT18, TM9SF3, SCTR, GGT7, NCOR2, SKIDA1, FRAT2, ABHD17C, ATAD2, C11orf68,
PPFIA3, PKM, SRA1, METTL24, TMEM248, TRIT1, RABGAP1L, RAB6A, SNCA, PPIA, GDAP1L1, GNAQ, KAT7, PSD3, FAT4, ITM2C, NDUFB7, RPS7, ENOPH1, ADCY9, CUL3, RTP4, CERS6, DNAJB11, SULF2,
NRCAM, ROCK2, CABIN1, UBE2B, BRAP, CD40, KDM7A, COPS7A, SP3, UXS1, DYRK1A, CHMP2B, DSP, MLEC, THBS3, CIDEA, CUL9, ATP6V0A1, RNF19A, PCNX1, MRPL48, IPMK, LYST, MMP17, DYRK2,
P2RX7, CPNE2, AP1S1, ARL16, AMER3, SELENOW, ANKRD12, MRPS18C, TFF1, PLPPR4, PSMD5, SSNA1, ZNF672, SLIT3, TFIP11, CPNE6, MTFR1L, DOHH, MRPL36, MIB1, MRPL38, MED26, TCP11L2, MYLK3, NAPA,
SH3BGRL3, AKT3, KCNQ5, RAB10, TTC13, SLC25A51, WDR7, FBXO34, ITM2B, NRIP3, SLC25A22, HPS6, OTUD4, CNRIP1, GPKOW, CRIM1, TDO2, GLS, STAG1, CYC1, MPDZ, OLA1, MORC3, MMP16, RAB2A,
H2BC4, KLF13, RGS11, CDH11, HOMER3, ARPC2, GPATCH1, TMEM98, LCMT1, ENC1, WFDC2, MFSD11, NCK2, NFU1, PRICKLE2, KLHL3, RNF167, PYGO1, SKIC8, NXT1, CFAP45, NOP58, MGAT4C, DNAJC14, DDN,
ROCK1, VPS26A, TRIM23, WNT7B, ZNF652, ZNF551, CHRNA7, LHPP, NHSL1, OGA, CAMSAP2, OLFML2B, SUGP2, KATNA1, HK1, GPR161, PRR29, ROBO3, HPCA, PSMB2, CSTF1, ASPHD2, XPO5, MUS81, GLRX2,
UBL4A, GET4, ARL8B, NSMF, BOP1, TXNDC15, KLHL27, FBXL8, HSD17B4, DNAJC16, FRRS1L, PTOV1, EPN2, IPPK, CSNK1G3, CRLS1, EDEM2, PLAA, STARD13

Low expression (494):
CCL1 GIPC2 GRIP2 GPR153 SLC22A2 HCAR2 ASB9 PADI4 TCF21 KLHL25 AXDND1 GALNT12 KCNT1 SESN3 PTN TAS2R41 FAM219B DNLZ SLC12A1 SLC10A2 IGFBPL1 ASTN2 HCRTR2 R3HDML MEI1
FKBP6 CDH7 MMRN2 MINAR1 TRAF5 ZSCAN10 SAMD11 OR13J1 NOVA1 DYNLT5 MZF1 HLX GRM8 BARHL2 BRCA1 CTNNA3 RRM1 SCP2D1 SOX17 PMCH WDFY4 YARS2 TRIM66 GATA3 TMEM65
CD48 BLVRA PIGZ SLC67A1 BPI POLK HNF1A DCAF12L2 LOC101929327 SPAG11B GRIA4 HOXC6 ARHGEF15 OTX1 F2RL2 ZNF598 NOC3L ZNF595 CNGB3 SLC8A3 LMAN1L WT1 MICAL3 CPSF4L WHRN
NYNRIN MAT1A PDE6D ABCC9 DTX1 SPATA31F1 RND1 RASA4 PLAC8 PPP3R2 ARRB1 LIMS1 ZNRF1 FLII OGFOD3 FHOD3 TMEM185A MYOT BBS10 LOC81691 APOA1 APC2 TNNI3K CDH18 NUDT4
ADISSP CYP39A1 PACC1 PIK3C2B ARHGEF10L MBOAT1 MAB21L1 CACNA2D2 SLC40A1 AICDA GCNT2 DEPTOR CDKN1A FIGLA RINL IFT27 SLC24A1 IER3 VAT1L P3H4 LSM12 GRM3 ADCY7 GBX2 DENND2C
ABCA2 SETBP1 BCL2 ARID1A IL36R NTM HIP1R EBF2 IGSF9B ASB15 IMMP2L HOXA4 FGF12 MRGPRD HIRIP3 MEIS3 GP1BB MTBP SCNN1G VWA8 FERMT3 MMP1 PILRA PAIP2B NTRK2
RCAN2 GPR139 ADAMTS5 TGFB1 HOXD9 SLC25A43 UNC45B KAZN ABCB11 TSPAN32 OSER1 LGR5 SLC12A3 RBMS1 KRT26 LRRC52 SCGB3A2 DTYMK ADORA3 HHATL CSN2 FRS3 DCT CYP7A1 EVL
SKAP1 CATSPER3 PKP1 GABRA3 BCL2A1 LIPE ART1 MYH14 CD180 ING5 HMGB4 APOA5 BMX LY96 GPR82 ADAM7 ERG SENP1 HES3 SEMA3A FGF23 PTGFR VEGFB SERPINA11 LRIG3
RAB22A PBK NMUR2 LANCL1 HLF TMEM163 IFNAR1 GPR119 PROKR2 CLEC7A TMTC4 IGFBP7 CDC42EP3 PTF1A DDHD1 CDS1 CBLN3 XIAP MAPK12 COL16A1 RIPPLY3 GPX5 GOLT1B CHRM2 PRAP1
ADAMTS2 ALMS1 SLC10A7 SERPINE2 MACROH2A2 SAMD3 GUSB IMPDH1 HSF4 RAP2C INHBE GHRH TTC39A LCTL CNTN5 PLCB4 NT5E GALNT13 OR8D4 SLC34A2 GNAT2 ANKRD34C DNMBP RFX1 ACSL5
APP SPACA3 SFTPC ETNPPL DSG3 TMEM94 ILDR1 GPR6 HES5 OR52D1 KANK3 CER1 SIT1 P2RY2 NR5A1 ABCC12 UTRN MYO1F CREBRF HOXB13 OR10S1 HOXB2 LOC730159 LOC100505478 CDYL2
TPO MLANA UTS2 IGSF1 MAPK6 BMP10 ABCB7 SORCS1 SERPINI2 ALG14 AMPD3 GPHA2 DMAC2 GRTP1 CPTP GMNN ATF4 TSHR CUL5 ITGA10 PACSIN2 MAGEA11 CCR3 KCNH2 XPNPEP2
DLL4 CLEC1A SHISAL2B CRHR1 OR52L1 PAX3 SLC6A18 DNAAF9 NFKB2 MEOX2 ZSCAN29 SAXO1 PTPN18 CACNG4 IQCF1 SATB1 GRB7 CHAF1B ZNF516 SIK3 HELB FAM180A PLEKHB2 IRF7 EBI3
PKIB ACAP1 CNOT6 SCN9A PODXL2 AGBL2 RDH12 MYO10 SERPINA12 IRGC SLC23A2 ANGPTL3 ISG15 P2RY14 SLC18A3 LGALS9B PCSK7 CUX2 UBAP2 PTCHD1 ATG16L2 WWOX APLN UBD DSCAM
ARHGEF12 HIF1A FAM20C CATSPER2 ARHGAP26 SPDL1 E2F1 NLRC4 KLF7 PCSK9 KIAA1328 PSMA8 GPSM1 ZNF658 LIMS2 ZNF385A ZDHHC9 CEACAM20 NPC1L1 SSPOP PKMYT1 LSP1 LPIN1 CPNE3 FZD6
PEAR1 CNTN6 GLIS1 GDPD3 PLIN2 LYPD4 NFATC3 ACP7 ZNF627 ASIC1 TSHZ2 OAT SMG7 LIPT1 CDK18 PITPNM3 VWA5B2 MMACHC ZBTB7B NUDT18 IGSF6 DPYS PTGER1 TFPI NAP1L5
TTC29 HEMGN CDH20 PRF1 BMAL1 CRISP2 ETHE1 COL24A1 ABHD10 CSDC2 SEPTIN10 BTC HABP4 ART5 GPR141 JUP TMEM39A NPFFR2 MARS1 RASSF2 ARID5B FGG PYY CRYBA2 RIMS2
SPINT4 IL17RC SPTLC2 AMOTL1 FBXO3 PNLIP PHEX SCRN1 KCTD8 CEP63 OAS2 MID2 TEAD4 CES5A TIMM22 ADAMTSL2 AKAP7 EDN1 GK2 FFAR2 ZNF511 HIVEP1 ABHD11 ADAM17 HDAC5
DBP NKG7 HMMR SELP ADGRG2 TFF3 TIGD4 SNAPC1 SAMD4A GPER1 NXPH4 ANKK1 PCDHB12 TMEM236 CAMSAP3 MAP6 TMEM64 CLIC1 OR6F1 CD80 SLC16A5 FXYD4 CCL17 BDKRB1 EIF2AK1
FXN SIRT2 HIKESHI ESPL1 PRKCA FHIT TTLL9 TFPI2 EPB41L3 GTF2IRD1 RXFP1 GUCY1A1 RNF138 SELENON CLEC11A BEND5 UBASH3A IL33R GGCX
